# MP_DECREASED_FEMUR_SIZE

Organism: Mus musculus
Source: MSigDB 2026.2.Mm, Mammalian Phenotype Ontology

less than average size of the long bone of the thigh (femur)

Members (129):
- Acan (aggrecan)
- Adamts10 (ADAM metallopeptidase with thrombospondin type 1 motif 10)
- Adamts17 (ADAM metallopeptidase with thrombospondin type 1 motif 17)
- Adamtsl2 (ADAMTS-like 2)
- Aktip (AKT interacting protein)
- Ank (progressive ankylosis)
- Arid4a (AT-rich interaction domain 4A)
- Arsb (arylsulfatase B)
- Asap1 (ArfGAP with SH3 domain, ankyrin repeat and PH domain1)
- B3gat3 (beta-1,3-glucuronyltransferase 3)
- Bgn (biglycan)
- Bmp5 (bone morphogenetic protein 5)
- Bpnt2 (3'(2'), 5'-bisphosphate nucleotidase 2)
- Cbs (cystathionine beta-synthase)
- Cdk10 (cyclin dependent kinase 10)
- Cemip (cell migration inducing protein, hyaluronan binding)
- Chpf (chondroitin polymerizing factor)
- Chst11 (carbohydrate sulfotransferase 11)
- Chsy1 (chondroitin sulfate synthase 1)
- Chsy3 (chondroitin sulfate synthase 3)
- Cilk1 (ciliogenesis associated kinase 1)
- Clec11a (C-type lectin domain family 11, member a)
- Clec2d (C-type lectin domain family 2, member d)
- Clstn3 (calsyntenin 3)
- Col10a1 (collagen, type X, alpha 1)
- Col12a1 (collagen, type XII, alpha 1)
- Col1a1 (collagen, type I, alpha 1)
- Col2a1 (collagen, type II, alpha 1)
- Comp (cartilage oligomeric matrix protein)
- Csgalnact1 (chondroitin sulfate N-acetylgalactosaminyltransferase 1)
- Dmp1 (dentin matrix protein 1)
- Drd2 (dopamine receptor D2)
- Duox2 (dual oxidase 2)
- Dym (dymeclin)
- Egr2 (early growth response 2)
- Epyc (epiphycan)
- Esr1 (estrogen receptor 1 (alpha))
- Evc (EvC ciliary complex subunit 1)
- Evc2 (EvC ciliary complex subunit 2)
- Fam20b (FAM20B, glycosaminoglycan xylosylkinase)
- Fgf23 (fibroblast growth factor 23)
- Fgf9 (fibroblast growth factor 9)
- Fgfr3 (fibroblast growth factor receptor 3)
- Fshr (follicle stimulating hormone receptor)
- Galc (galactosylceramidase)
- Gdf5 (growth differentiation factor 5)
- Ggt1 (gamma-glutamyltransferase 1)
- Ghr (growth hormone receptor)
- Ghrhr (growth hormone releasing hormone receptor)
- Gli2 (GLI-Kruppel family member GLI2)
- Gli3 (GLI-Kruppel family member GLI3)
- Gnas (GNAS complex locus)
- Gpc6 (glypican 6)
- Gper1 (G protein-coupled estrogen receptor 1)
- Hells (helicase, lymphoid specific)
- Hoxc10 (homeobox C10)
- Hspg2 (perlecan (heparan sulfate proteoglycan 2))
- Ibsp (integrin binding sialoprotein)
- Idua (iduronidase, alpha-L)
- Ifitm5 (interferon induced transmembrane protein 5)
- Ift172 (intraflagellar transport 172)
- Igfals (insulin-like growth factor binding protein, acid labile subunit)
- Il10 (interleukin 10)
- Il6st (interleukin 6 signal transducer)
- Inpp4b (inositol polyphosphate-4-phosphatase, type II)
- Inpp5d (inositol polyphosphate-5-phosphatase D)
- Irs1 (insulin receptor substrate 1)
- Itga10 (integrin, alpha 10)
- Jdp2 (Jun dimerization protein 2)
- Kl (klotho)
- Kpna6 (karyopherin subunit alpha 6)
- Lep (leptin)
- Lepr (leptin receptor)
- Lrrk1 (leucine-rich repeat kinase 1)
- Mc3r (melanocortin 3 receptor)
- Mir140 (microRNA 140)
- Mmp13 (matrix metallopeptidase 13)
- Mmp9 (matrix metallopeptidase 9)
- Mstn (myostatin)
- Msx2 (msh homeobox 2)
- Nabp2 (nucleic acid binding protein 2)
- Nlrp3 (NLR family, pyrin domain containing 3)
- Nos3 (nitric oxide synthase 3, endothelial cell)
- Notch2 (notch 2)
- Npffr2 (neuropeptide FF receptor 2)
- Npr2 (natriuretic peptide receptor 2)
- Ostm1 (osteopetrosis associated transmembrane protein 1)
- P3h1 (prolyl 3-hydroxylase 1)
- Pappa2 (pappalysin 2)
- Pbx4 (pre B cell leukemia homeobox 4)
- Pbxip1 (pre B cell leukemia transcription factor interacting protein 1)
- Phex (phosphate regulating endopeptidase homolog, X-linked)
- Phospho1 (phosphatase, orphan 1)
- Pign (phosphatidylinositol glycan anchor biosynthesis, class N)
- Pip4k2b (phosphatidylinositol-5-phosphate 4-kinase, type II, beta)
- Pitx1 (paired-like homeodomain transcription factor 1)
- Postn (periostin, osteoblast specific factor)
- Ppib (peptidylprolyl isomerase B)
- Prkg2 (protein kinase, cGMP-dependent, type II)
- Pthlh (parathyroid hormone-like peptide)
- Ptpn11 (protein tyrosine phosphatase, non-receptor type 11)
- Ptpn2 (protein tyrosine phosphatase, non-receptor type 2)
- Ror2 (receptor tyrosine kinase-like orphan receptor 2)
- Rpl38 (ribosomal protein L38)
- Rpl5 (ribosomal protein L5)
- Runx3 (runt related transcription factor 3)
- Scube2 (signal peptide, CUB domain, EGF-like 2)
- Scube3 (signal peptide, CUB domain, EGF-like 3)
- Sh3pxd2b (SH3 and PX domains 2B)
- Slc10a7 (solute carrier family 10 (sodium/bile acid cotransporter family), member 7)
- Slc13a1 (solute carrier family 13 (sodium/sulfate symporters), member 1)
- Slc39a14 (solute carrier family 39 (zinc transporter), member 14)
- Smpd3 (sphingomyelin phosphodiesterase 3, neutral)
- Tbx15 (T-box 15)
- Tbx4 (T-box 4)
- Tent5a (terminal nucleotidyltransferase 5A)
- Tg (thyroglobulin)
- Thra (thyroid hormone receptor alpha)
- Thrb (thyroid hormone receptor beta)
- Tmem263 (transmembrane protein 263)
- Tmem53 (transmembrane protein 53)
- Traf6 (TNF receptor-associated factor 6)
- Twsg1 (twisted gastrulation BMP signaling modulator 1)
- Uxs1 (UDP-glucuronate decarboxylase 1)
- Vdr (vitamin D (1,25-dihydroxyvitamin D3) receptor)
- Vkorc1 (vitamin K epoxide reductase complex, subunit 1)
- Wdr4 (WD repeat domain 4)
- Xylt1 (xylosyltransferase 1)
- Zfhx4 (zinc finger homeodomain 4)

Exact source: MP:0030825
